microRNA: mmu-miR-211-5p
Species: Mus musculus
Database: DIANA-TarBase v9

Targets supported by HITS-CLIP (9):
- Metap1 (methionyl aminopeptidase 1)
- Nufip2 (nuclear FMR1 interacting protein 2)
- Eif3a (eukaryotic translation initiation factor 3, subunit A)
- Snd1 (staphylococcal nuclease and tudor domain containing 1)
- Tet1 (tet methylcytosine dioxygenase 1)
- Myo10 (myosin X)
- Sfpq (splicing factor proline/glutamine rich (polypyrimidine tract binding protein associated))
- Dusp4 (dual specificity phosphatase 4)
- Sae1 (SUMO1 activating enzyme subunit 1)
